# positive regulation of T cell differentiation in thymus

Organism: Bos taurus
Source: Gene Ontology annotations
Aspect: biological process
Evidence codes: IEA electronic annotation

Any process that activates or increases the frequency, rate or extent of T cell differentiation in the thymus.

Genes annotated directly: involved in, IEA (4):
- IHH (Indian hedgehog signaling molecule)
- VNN1 (vanin 1)
- SHH (sonic hedgehog signaling molecule)
- RASGRP1 (RAS guanyl releasing protein 1)

Identifier: GO:0033089
Synonyms: positive regulation of thymic T cell differentiation; positive regulation of thymocyte cell differentiation; positive regulation of thymocyte differentiation
Parent terms: is a regulation of T cell differentiation in thymus; is a positive regulation of T cell differentiation
Regulates: positively regulates T cell differentiation in thymus
